Organism: Homo sapiens
Source: Harmonizome dataset Pathway Commons Protein-Protein Interactions
Set type: interacting protein
Association: protein-protein associations from low-throughput or high-throughput protein-protein interaction data
Measurement: association by data aggregation

Genes (180):
AASDHPPT, ABRAXAS1, ABRAXAS2, ACACA, ACSL4, AKAP1, ALB, ANAPC1, ANAPC4, ANAPC5, ARF4, ATAD1, ATG2A, ATP5PO, BABAM1, BABAM2, BACH1, BAG5, BAG6, BARD1, BECN1, BRCA1, BRCA2, BUB3, CALM1,
CAND1, CAPZA1, CAPZB, CASK, CCDC6, CCNA2, CD2AP, CDC16, CDC27, CDC42EP1, CDK1, CLPB, CLPX, COPS2, COPS5, CPNE1, CRKL, CUL1, DCAF4, DDOST, DDX39A, DFFA, DHRS7B, DIS3, DNMT1,
DOCK7, DPY30, E2F5, EDARADD, EIF3G, EIF4B, ERP44, EXOC8, F7, FAM199X, FBXO38, FKBP8, GMPS, GNAL, GPHN, GPT2, GRB2, GTF2I, GYG1, GYS1, HDAC1, HECTD1, HLTF, HNRNPR, HSPA9,
HUWE1, IQGAP2, KIF3A, KIF5B, LARP7, LIN7C, LRPPRC, LRRC47, MCM2, MCM4, MCM5, MCM6, MCMBP, MDC1, MELK, MICU1, MIMS1, MMS19, MRPL53, MTA2, NAE1, NDUFA10, NDUFA5, NOP53, NR3C1,
NRDC, NSF, NUP160, NUP98, PAGR1, PARK7, PASK, PAXIP1, PBDC1, PDHA1, PFAS, PHB1, PIK3C3, PIK3R4, PLK1, PPIL4, PPM1G, PPP2R2D, PPP4R3A, PRDX5, PRKAG1, PSMA4, PTPRA, RABEP2, RAD51,
RAE1, RANGAP1, RFC4, RGPD4, RPN2, RUBCN, RUBCNL, SCML2, SF3A1, SFXN4, SHMT2, SLC25A11, SLC25A13, SLIRP, SNAPC5, SPAG9, SPTLC1, SRP68, SSR3, SSU72, SUMO1, SUMO2, SUPT16H, TGFBRAP1, THNSL1,
TIMM23, TMX3, TNKS, TOP2B, TP53, TP53BP1, TRIM28, TRIP12, TTC28, TUBA3C, UBA3, UBA52, UBC, UBE2D1, UBXN1, UGGT2, UIMC1, USP14, USP19, USP7, UVRAG, VPS18, VPS33A, VPS4A, VPS4B,
WDHD1, WDR48, WDR6, YLPM1, ZNF207

Set: BRCC3
BRCA1/BRCA2-containing complex, subunit 3. This gene encodes a subunit of the BRCA1-BRCA2-containing complex (BRCC), which is an E3 ubiquitin ligase. This complex plays a role in the DNA damage response, where it is responsible for the stable accumulation of BRCA1 at DNA break sites. The component encoded by this gene can specifically cleave Lys 63-linked polyubiquitin chains, and it regulates the abundance of these polyubiquitin chains in chromatin. The loss of this gene results in abnormal angiogenesis and is associated with syndromic moyamoya, a cerebrovascular angiopathy. Alternative splicing results in multiple transcript variants. A related pseudogene has been identified on chromosome 5. [provided by RefSeq, Jun 2011] (NCBI Entrez Gene Database, 79184)
Link: http://www.ncbi.nlm.nih.gov/gene/79184
